Disease: childhood-onset asthma
Species: Homo sapiens
Database: Alliance of Genome Resources disease annotations
Description: A chronic asthma that is characterized by first presentation in early childhood.
Identifier: DOID:0080815
Synonyms: childhood asthma
Parent terms: is a chronic asthma
Evidence codes: IAGP association of genotype and phenotype; IDA direct assay; IEP expression pattern; IGI genetic interaction

Associated genes (28):
- ADRB2 (adrenoceptor beta 2): implicated, IAGP PMID:25233048
- CTNNA3 (catenin alpha 3): implicated, IAGP PMID:26073756
- CYP27B1 (cytochrome P450 family 27 subfamily B member 1): implicated, IAGP PMID:28590769
- DENND1B (DENN domain containing 1B): implicated, IAGP PMID:20032318; IAGP PMID:28668455
- EDN1 (endothelin 1): marker, IEP PMID:23448392
- FLG (filaggrin): implicated, IAGP PMID:21219289
- GC (GC vitamin D binding protein): marker, IEP PMID:27026514
- GLCCI1 (glucocorticoid induced 1): implicated, IAGP PMID:33208131
- GSDMB (gasdermin B): implicated, IAGP PMID:20032010; IAGP PMID:26886240; IAGP PMID:34919286; 1 more
- HLX (H2.0 like homeobox): implicated, IDA PMID:26691723; IGI PMID:19362357; IAGP PMID:19038437
- IKZF3 (IKAROS family zinc finger 3): implicated, IAGP PMID:34919286
- IL17A (interleukin 17A): implicated, IAGP PMID:24393079
- IL17F (interleukin 17F): implicated, IAGP PMID:24393079
- NFKBIA (NFKB inhibitor alpha): implicated, IAGP PMID:23487427
- NPSR1 (neuropeptide S receptor 1): implicated, IGI PMID:23565190
- ORMDL3 (ORMDL sphingolipid biosynthesis regulator 3): implicated, IAGP PMID:20032010; IAGP PMID:34919286; IAGP PMID:19133921; 1 more
- PHF11 (PHD finger protein 11): implicated, IAGP PMID:17702965
- PPIA (peptidylprolyl isomerase A): marker, IEP PMID:23448392
- RCBTB1 (RCC1 and BTB domain containing protein 1): implicated, IGI PMID:20717939
- RORA (RAR related orphan receptor A): implicated, IAGP PMID:30539779; IAGP PMID:23565190; IAGP PMID:29282706
- SEMA3D (semaphorin 3D): implicated, IAGP PMID:26073756
- SPINK5 (serine peptidase inhibitor Kazal type 5): implicated, IAGP PMID:24831437; IAGP PMID:25233048
- STIP1 (stress induced phosphoprotein 1): implicated, IAGP PMID:33208131
- TBX21 (T-box transcription factor 21): implicated, IAGP PMID:25056814; IAGP PMID:19362357; IGI PMID:19362357; 1 more
- TIMD4 (T cell immunoglobulin and mucin domain containing 4): implicated, IAGP PMID:22357470
- TRPA1 (transient receptor potential cation channel subfamily A member 1): implicated, IAGP PMID:27779810
- VDR (vitamin D receptor): marker, IEP PMID:27026514
- ZPBP2 (zona pellucida binding protein 2): implicated, IAGP PMID:23622005

Shown not to apply (2):
- FLG : not implicated, IAGP PMID:18073125
- ZPBP2 : not implicated, IAGP PMID:23622005
